Organism: Caenorhabditis elegans
Source: WormBase development annotations

Genes expressed at this stage: WBPaper00040986 (109):
- B0310.2 (C2H2-type domain-containing protein;Putative zinc finger protein B0310.2)
- C50F7.5 (Basic proline-rich protein)
- sdz-38 (C2H2-type domain-containing protein)
- hlh-16 (BHLH domain-containing protein)
- sdz-28 (BTB domain-containing protein)
- dpy-31 (Zinc metalloproteinase dpy-31)
- attf-2 (AT hook Transcription Factor family)
- mir-57 (ncRNA)
- ceh-6 (Homeobox protein ceh-6)
- hmg-1.2 (High mobility group protein 1.2)
- nhr-79 (Nuclear hormone receptor family member nhr-79;Nuclear receptor domain-containing protein)
- tbx-9 (T-box transcription factor tbx-9)
- nob-1 (Homeobox protein nob-1)
- nhr-57 (Nuclear hormone receptor family member nhr-57)
- isw-1 (Chromatin-remodeling complex ATPase chain isw-1)
- nfyb-1 (Nuclear transcription factor Y subunit nfyb-1)
- tps-2 (Alpha,alpha-trehalose-phosphate synthase;Trehalose-6-phosphate phosphatase C-terminal domain-containing protein)
- mml-1 (BHLH domain-containing protein;Protein WBSCR14 homolog)
- ceh-41 (Homeobox domain-containing protein)
- pha-4 (Defective pharyngeal development protein 4)
- mab-5 (Homeobox protein mab-5)
- lin-11 (Protein lin-11)
- die-1 (C2H2-type domain-containing protein)
- fkh-4 (Forkhead box protein fkh-4)
- ceh-27 (Homeobox domain-containing protein)
- lgmn-1 (legumain)
- tbx-8 (T-box transcription factor tbx-8)
- lir-2 (C2H2-type domain-containing protein)
- nhr-23 (Nuclear hormone receptor family member nhr-23)
- nhr-69 (Nuclear hormone receptor family member nhr-69)
- swsn-7 (ARID domain-containing protein;SWI/SNF chromatin remodeling complex subunit swsn-7)
- moe-3 (CCCH-type zinc finger protein moe-3)
- zip-8 (bZIP transcription factor 8)
- pgp-3 (Multidrug resistance protein pgp-3)
- pal-1 (Homeobox protein pal-1)
- lin-32 (Protein lin-32)
- hnd-1 (Hand transcription factor 1)
- pes-1 (Forkhead box protein pes-1)
- mnm-2 (Zinc finger protein mnm-2)
- F21D5.9 (C2H2-type domain-containing protein)
- madf-10 (MADF domain-containing protein)
- sma-9 (Transcription factor sma-9)
- nhr-68 (NR LBD domain-containing protein;Nuclear hormone receptor family member nhr-68)
- C25D7.10 (TPT domain-containing protein)
- tbx-38 (T-box protein 38)
- F16B12.6 (DUF7747 domain-containing protein)
- vab-7 (Homeobox protein vab-7)
- attf-4 (AT hook-containing protein attf-4)
- saeg-2 (Suppressor of activated egl-4 protein 2)
- ceh-16 (Homeobox protein engrailed-like ceh-16)
- lin-39 (Homeobox protein lin-39)
- skr-8 (Skp1-related protein)
- rad-54.L2 (Helicase ARIP4;Helicase ATP-binding domain-containing protein)
- gadr-1 (pseudo)
- tbx-37 (T-box protein 37)
- lin-13 (Zinc finger protein lin-13)
- glp-1 (glp-1/Notch intracellular domain)
- ref-1 (Regulator of fusion ref-1)
- dmd-4 (Doublesex- and mab-3-related transcription factor dmd-4)
- lin-1 (ETS domain-containing protein)
- elt-2 (Transcription factor elt-2)
- dpl-1 (Transcription factor dpl-1)
- lsy-27 (Zinc finger protein lsy-27)
- hlh-26 (Helix-loop-helix protein 26)
- aptf-4 (Transcription factor aptf-4)
- cwn-1 (Protein Wnt-1)
- pbrm-1 (Bromo domain-containing protein;HMG box domain-containing protein)
- alr-1 (Homeobox ARX homolog alr-1)
- tlp-1 (Zinc finger protein tlp-1)
- tbx-35 (T-box transcription factor tbx-35)
- dhhc-10 (Palmitoyltransferase)
- tbx-11 (Putative T-box protein 11)
- hlh-1 (Myoblast determination protein 1 homolog)
- elt-6 (Transcription factor elt-6)
- dsl-1 (Delta-like protein dsl-1)
- cdc-5L (Cell division cycle 5-like protein)
- nhr-67 (Nuclear hormone receptor family member nhr-67)
- unc-130 (Forkhead box protein unc-130)
- T22C8.3 (C2H2-type domain-containing protein)
- ref-2 (Zinc finger transcription factor ref-2)
- nhr-49 (NR LBD domain-containing protein;Nuclear hormone receptor family member nhr-49)
- zip-9 (BZIP domain-containing protein)
- egl-5 (Homeobox protein egl-5)
- myrf-2 (Myelin regulatory factor homolog 2, N-terminal)
- pgp-2 (ABC-type xenobiotic transporter)
- mep-1 (MOG interacting and ectopic P-granules protein 1)
- ceh-36 (Homeobox protein ceh-36)
- R144.3 (C2H2-type domain-containing protein)
- eor-1 (C2H2-type domain-containing protein;Zinc finger protein)
- irx-1 (Putative iroquois-class homeodomain protein irx-1)
- cep-1 (Transcription factor cep-1)
- nhr-171 (Nuclear receptor domain-containing protein)
- lin-26 (Transcription factor lin-26)
- ceh-21 (Homeobox protein ceh-21)
- pax-3 (Paired box protein 3 homolog)
- his-72 (Histone H3.3 type 2)
- nhr-2 (Nuclear hormone receptor family member nhr-2)
- nhr-25 (Nuclear hormone receptor family member nhr-25)
- pros-1 (Homeobox protein prospero homolog 1)
- cnd-1 (Neurogenic differentiation factor 1)
- elt-1 (GATA-type domain-containing protein;Transcription factor elt-1)
- egl-27 (Egg-laying defective protein 27;GATA-type domain-containing protein)
- sup-37 (C2H2-type domain-containing protein)
- ceh-43 (Homeobox domain-containing protein;Homeobox protein ceh-43)
- eef-1A.1 (Elongation factor 1-alpha)
- ttx-3 (LIM/homeobox protein ttx-3)
- mel-28 (Protein mel-28)
- rbm-26 (C3H1-type domain-containing protein;RRM domain-containing protein)
- hlh-3 (Helix-loop-helix protein 3)

Life stage: 216 min post first-cleavage Ce
The time period encompassing the 216th minute post first cleavage at 20 Centigrade with respect to Sulston's lineage tree.
Identifier: WBls:0000327
Parent terms: is a occurrent; is a C. elegans life stage occurring during gastrulation; part of gastrulating embryo Ce
